# methyldopa

Organism: Homo sapiens
Source: DSigDB
Evidence: approved drug, PubChem bioassay activity

Targets (36):
- PIP4K2A (phosphatidylinositol-5-phosphate 4-kinase type 2 alpha)
- ABCB1 (ATP binding cassette subfamily B member 1)
- GMNN (geminin DNA replication inhibitor): Potency 2.8184 uM
- SIAE (sialic acid acetylesterase)
- ALDH1A1 (aldehyde dehydrogenase 1 family member A1): Potency 5.6234 uM; Potency 17.7828 uM
- POLB (DNA polymerase beta): Potency 1.122 uM; Potency 1.4125 uM
- POLI (DNA polymerase iota): Potency 2.2387 uM; Potency 2.5119 uM; Potency 25.1189 uM
- POLK (DNA polymerase kappa): Potency 2.6679 uM; Potency 8.9125 uM
- GAPDH (glyceraldehyde-3-phosphate dehydrogenase)
- MPI (mannose phosphate isomerase)
- CBX1 (chromobox 1): Potency 1.8888 uM
- FYN (FYN proto-oncogene, Src family tyrosine kinase): IC50 5.176 uM
- RGS4 (regulator of G protein signaling 4): Potency 26.6795 uM
- ADRA2C (adrenoceptor alpha 2C)
- BLM (BLM RecQ like helicase): Potency 17.7828 uM
- UBE2I (ubiquitin conjugating enzyme E2 I)
- PSIP1 (PC4 and SRSF1 interacting protein 1)
- FEN1 (flap structure-specific endonuclease 1): Potency 0.8437 uM
- ESR2 (estrogen receptor 2)
- CYP3A4 (cytochrome P450 family 3 subfamily A member 4)
- TDP1 (tyrosyl-DNA phosphodiesterase 1): Potency 11.2202 uM
- UBA2 (ubiquitin like modifier activating enzyme 2)
- TRA (T cell receptor alpha locus)
- CASP6 (caspase 6): AC50_uM 39.23 uM
- CYP2C9 (cytochrome P450 family 2 subfamily C member 9)
- ALPL (alkaline phosphatase, biomineralization associated)
- ADRA2B (adrenoceptor alpha 2B)
- EGFR (epidermal growth factor receptor): IC50 5.228 uM
- CYP2C19 (cytochrome P450 family 2 subfamily C member 19)
- SAE1 (SUMO1 activating enzyme subunit 1)
- ADRA2A (adrenoceptor alpha 2A)
- MPHOSPH8 (M-phase phosphoprotein 8): Potency 1.8888 uM
- CYP2D6 (cytochrome P450 family 2 subfamily D member 6 (gene/pseudogene))
- UHRF1 (ubiquitin like with PHD and ring finger domains 1)
- CYP1A2 (cytochrome P450 family 1 subfamily A member 2)
- BAZ2B (bromodomain adjacent to zinc finger domain 2B): Potency 15.8489 uM
